Organism: Homo sapiens
Source: Harmonizome dataset GWASdb SNP-Disease Associations (part 1 of 2)
Set type: disease
Association: gene-disease associations by manual GWAS curation
Measurement: genetic association by data aggregation from genome-wide association and other genetic association studies

Genes (5548):
FADS1, CDH13, FGB, CETP, BCHE, FGA, LIPC, MCM8, ICAM1, APOB, TMEM150B, HPR, APOE, TUBB4B, CARINH, RAI1, NEDD4L, RPL22L1, APOA5, MYRF, MCM2, ADIPOQ, LNPEP, ABCC4, IPO8,
GPX2, SLC2A9, PLTP, LPA, GCKR, RIMBP2, HMGB4, BAZ2B, GPATCH4, ALLC, TNPO3, TRIP13, UIMC1, LDLR, MMP3, SMC1B, LPL, SMG7, POLR1HASP, FUT6, MUC6, PCSK9, SNAPC4, SIK3, CDKN2B-AS1,
IL6R, CD36, KCTD10, HLA-DQA1, HCRTR2, RASIP1, MED4, GOLGB1, CNBD1, ENTPD3, RAI14, FGGY, TSBP1, DBH, FUT8, CELSR2, NECTIN2, JMJD1C, CMIP, TPMT, FAM41C, GEN1, WRN, NDUFA13, PEX6,
GNB1L, FUT2, LSS, SLF2, BUD13, ADCY5, ZPR1, PIEZO1, FAM20A, NLRP3, HMGA2, ABCA7, HELQ, PRIM1, BRSK1, APOC4, ADGRV1, FAM216A, RBM39, ABI3BP, TBL2, CDKAL1, TNFRSF13B, MRPS17, HPN,
ADAMTS3, NBPF3, TOMM40, APOC1, TGM5, SMARCA2, PLG, DYNC2H1, CPS1, USP6, ARHGAP42, KIAA1328, EEF1D, RHBDL2, TIMP2, NMRAL1, PRRC2A, LIN28B, TNNI3K, NDUFV3, MIR9-2HG, CSMD3, ALPL, GPR161, CNTN5,
INTS9, ZNF483, PLA2G4C, TMEM128, OASL, NTAN1, PYGM, ERCC3, RAB23, YAP1, ASH2L, BBS2, MIR22HG, DOCK7, TMEM258, GLB1L3, CERS5, GATAD2A, TLK1, RGL3, USH2A, UBXN4, SPRED2, TMEM156, MLXIPL,
ABCG8, RXRG, GNL3, MMP13, CLRN2, HSD17B12, MBNL1, RABEP1, C1orf115, CARD8, SKOR2, ATXN2, PBRM1, POLG, MTHFR, ODF2L, BRCA1, RAB5C, ZNF664, MMP20, HMGCR, FNDC4, DCHS2, USP13, UROS,
APOA1, F7, ARHGEF19, FADS2, PEPD, ATG2A, SYCE3, HFE, CTSH, HNF1A, FGG, CPT1A, SYCP2L, DCTN5, PDGFD, NUBP2, TTC21A, GUCY1A2, SLC22A2, JAKMIP3, SMG6, ABCA1, SMOC1, PIGF, ENTPD1,
SPRYD4, PACSIN2, AGXT2, LCORL, FLNC, NR1I3, CRHR1, TMEM129, ZNF207, CD300LF, LPAL2, GAK, CHD9, TDRD3, CCDC85A, ARHGEF15, SMG1, SEC16A, BAZ1B, MGAT5, ATG10, KANK1, TCN1, IRF1, CMAHP,
C12orf43, BCAM, ATP6V0A2, VKORC1, TMC3, MAML2, KIF24, IGFLR1, SORCS2, FAM107A, ELMOD1, SPPL2A, TCN2, EXO1, VRK3, NLRP11, ABCC3, SBF2, PLEC, STAG1, MAP4K1, BTNL2, CASP5, CFAP300, TAMM41,
RANGAP1, WIPI1, HLA-DRA, ACAP1, TPO, KNG1, FARP2, GALNT2, TAPBPL, RCHY1, ST6GALNAC3, GPER1, CUBN, SLC22A3, SGCD, QRSL1, POLK, SLC17A4, MS4A6A, ADRB1, GSTM3, USF1, PON1, COBLL1, CBLIF,
SELE, SYNPO, CRTC1, RPS11, TTC3, ALKBH8, TOMM7, LCT, ABO, EEF1G, R3HDM1, GAB2, MCM6, ZNF568, ZNF559, ZFYVE19, ELL2, BEGAIN, TRIM66, ALDH7A1, IQCB1, CPEB4, YIPF7, APOC3, ANKRD28,
GTF2H1, ACLY, NCAPD2, SIDT2, SPRYD7, LIN52, UQCC5, PGR, B3GAT1, PAFAH1B2, TRPM3, MARCHF1, GRIA4, SPTLC2, RAB31, HGFAC, SLC22A4, RBM6, GABBR2, LOC100506393, FRMD5, PRPF6, TAX1BP1, RAB3GAP1, CTCF,
ARSJ, GRIN3A, KHNYN, N4BP2, REEP3, SLC12A3, METAP1D, TYW1, VASP, ARL15, KLHDC8B, FTO, DIP2B, DPEP3, FBXW8, PRH1-PRR4, NLRC5, DDI1, NRP1, NDUFAF2, LOC400794, EMC8, HNF4A, NR1H3, POC1B,
RNF32, SLC25A16, POLR1A, TRAPPC9, PRMT7, SPG7, TSEN2, SMARCA4, ABHD12, NUTF2, MMUT, NUSAP1, COL4A1, KDM3B, UBL3, ACP2, CNPY4, CEP89, NCAN, PHF21A, PKHD1L1, SOAT2, FSTL4, TTN, MCTP1,
SEC31A, NCOA5, PSMC3, FIGN, KLHL23, P4HA3, ENKD1, KPNA3, PRKD1, AOPEP, PCDH9, CWF19L2, FHOD1, EEFSEC, AKT3, IL1RAPL1, MCM3AP, C21orf91-OT1, STYXL1, RNASET2, MB21D2, FBXL9P, LDAH, E2F4, EXOC3L1,
NOL3, PM20D2, TNC, HSPBAP1, MED23, WDR35, EEF1AKMT3, ERBB4, CENATAC, PLA2G15, OLFM2, LRP1B, THOC5, CYP4F2, BANP, CENPQ, RPA2, AFDN, ZNF117, ST6GAL1, SUGP1, EAF2, DPEP2, PTPN1, TTC41P,
DNAAF9, KLKB1, PDE4B, TTI2, PNP, ADTRP, SLC7A7, MEPE, ADGRA2, SLC14A2, ECE2, SLC24A3, GMIP, GABARAPL2, TESK2, ABHD10, HABP2, EIF2AK1, ZNF148, NFATC3, MALRD1, CYP19A1, KCTD7, PRKAA2, TIMD4,
RBKS, SH2D3A, MAP3K1, SPOCK1, FOXO3, SLC44A4, NTNG1, PLA2G4A, TLE4, PBX4, CGGBP1, NKAIN3, CHRNA3, ALDH9A1, RYR2, RSU1, FER1L4, RHOQ, TRERF1, ALDH1L2, ACKR1, EIF4A2, TRA2A, KCNQ5, SPARC,
CDKL1, RORA, BACE1, MSH3, SCN2B, FARS2, LOC284837, TNFRSF11A, SURF4, STN1, TYMS, C4orf33, MATN2, SOX7, PRKAG2, CFDP1, RYR3, SLC22A5, GLIS1, XKR6, MTX3, SOCS5, B4GALT4, MIR31HG, TACR3,
ZBTB25, SLIT3, KLB, SORBS2, NALF1, ELOVL2, LINC00540, MRPL14, SYNE1, PCCB, HDLBP, SAR1A, PDE10A, PTPRJ, NDUFAB1, ATG2B, SLC12A4, PVT1, EXOSC7, IRAK3, GIPC2, GTF3C2, GC, TEP1, SNX29,
CYP4F11, CERS3, FRMD3, UEVLD, F5, UBASH3A, GRIK2, TRAF3IP2-AS1, SETBP1, DLG4, B3GALNT1, IQCH, FLJ32955, KIRREL3, NELL1, ZBTB20, SYNE2, TSPAN10, SH2B3, HRH4, SLFN5, MED13L, AFF1, F13A1, COL24A1,
ANK2, KIF3A, FBLN5, CEACAM22P, C1QTNF3-AMACR, EGFEM1P, LEPR, BMPR2, RAB3IL1, CSMD1, CCDC88A, OSTF1, BAALC, CKAP5, LOXL1, LOC100507144, CENPM, NMNAT1, DYNC1H1, UNC13C, DSCAML1, GOT2, MRPL52, GMDS, FCRLB,
WDR41, NCKAP5, FGD6, TICRR, RASGEF1B, ITPR2, SMARCB1, KIF26B, LOC100507616, F3, TGFB3, FAS, CNTNAP2, HTR4, RBFOX3, GNA12, CD69, CASC15, ATXN2L, NUP210, LRRC23, LHFPL6, PIGN, EFL1, CNTNAP5,
CRCP, AGAP1, BRAF, OFCC1, P3H3, STAR, ZNF333, SGCZ, KDELR3, CD96, DOCK4, FMNL2, MAP3K4, RAP1GDS1, AFAP1, HYAL1, HSF2BP, NTMT1, LOC284294, CEP72, DCPS, AHI1-DT, RNF43, MRPS31, LRRC63,
HMGXB3, APOC2, THBS1, LOC729732, ZC3H12C, UBA6, TMF1, RNF14, ZFHX4, SGIP1, SLIT2, KCNB2, PIK3AP1, SLC2A4, CTNNA1, LYPD6B, TSGA10, CERT1, MBTPS1, SORCS3, RABGEF1, ZNF607, AKAP7, UFSP2, CMTM8,
SHLD1, LOC100133286, PTN, SELP, TPRG1, NMT2, OSBPL3, MAP7, LARGE1, CLPTM1, ANTXR1, BCL2L12, TBC1D22A, CYP2B7P, AASS, PEBP4, APEH, RNF44, SLC6A1, HIVEP2, MAGI1, VPS4A, RNFT1, CADM1, PSTPIP2,
EPB41L2, TAP2, ADARB2, CFAP44, LINC02389, TSPAN5, ATP6V0A4, ADAMTS9-AS2, PID1, MUC5B, DDB2, SPPL3, PDE3B, NKX2-1, DNM3, SGSM2, CTNND2, POU1F1, HAS3, COL13A1, FAM107B, MAP3K5, CTSS, MICAL3, PRR11,
PM20D1, STARD3NL, LINC02898, GLIS3, CFAP299, PSPH, ELMO1, SLC2A13, SORBS1, IGF1R, FHIT, RBMS2, CD38, FBN2, PHACTR1, ITGA2, ZNF695, TBC1D10A, PDSS2, EPS8L2, GNPTAB, CACNA1D, TPST1, NPAS3, AGPAT4,
BHLHE22, UTRN, PAX5, GSDMB, ITIH1, PREX1, IFT43, RAB2A, NMU, S100B, TBPL2, CPSF2, RSPO3, NUDT8, PTPRD, VAV3, MADD, TMOD1, APTX, UMODL1, CNDP2, MSRB3, SGPP2, CHTOP, BANK1,
SEC61A2, NRXN3, ROBO2, ARMS2, AHRR, TBC1D2B, FRMPD1, ADAMTS7, MGRN1, VCAN, PLPP3, BRWD1, ADRA1A, LPP, CFTR, ST3GAL1, NAV2, MYO16, CDC6, RASAL1, DLGAP2, TMEM132D, DAPP1, MACROD2, RAD51,
ETV6, PHACTR2, ADAMTS16, COL26A1, CIT, PLEKHG4, CD244, ANKS1B, LOC645177, BLK, ADD2, LOC343052, CCDC6, ERI3, ZNF441, TEK, CLIC5, PEAK1, SCD5, GSG1L, ART3, DPP10, QSOX1, HSPA8, TBCA,
UBAP2L, C19orf47, ABR, PRDM5, CLIP2, TMPRSS2, KPTN, AGA, FLJ46010, TSPYL1, SSR3, PDE5A, PLEKHA4, ST6GALNAC5, GCA, XAB2, SPATA17, SV2B, CHMP2B, TRIOBP, MICAL2, FEZ2, P2RX7, MEI1, SENP6,
TCP11L1, CDC14A, ASB3, KCTD16, IL1RN, ALDH3A2, CAMK2D, LY86-AS1, COL27A1, NRG2, TAF1B, SERPINB8, KCNH1, GARRE1, GRAMD1B, MYO6, PTGES, PCDH15, TTC32, LOC100506403, MVK, ANKIB1, MYH11, HECW1, PRKN,
MAP3K10, FOXRED1, MAN2A1, FRAS1, TTLL5, NALCN, BRD7, FLVCR2, UTP6, PRICKLE2, PPA1, PDE3A, SGCG, ZNF501, ZNF10, SUPT3H, TMEFF2, TCF12, FNDC3B, LRRC4C, METTL16, DHRS1, CEP128, PTPRT, EHD4,
GFM1, SLC39A1, ASTN2, ANKS1A, GRIK1, YES1, LGI1, KCNIP4, SLC24A2, TMEM92, BFSP1, PKIB, SLC22A23, MANBA, FBXO11, CEP112, PCNX1, TMBIM4, ALDH1L1-AS2, RALB, PAK6, THSD4, RAB20, PDXDC1, ZNF184,
ZNF626, CHST14, VIRMA, KLF7, KCNK2, SPARCL1, SEZ6L, PTK2B, FOXP2, IFNGR1, CNTLN, SHISAL2A, SHANK2, ITCH, TMTC4, MIA2, DTHD1, EGFLAM, AGO2, HAPLN1, SLC38A7, CACNA1C, LPIN2, SNF8, TRAF5,
DAG1, PABPC4, PNPT1, TRDN, CDH4, CDA, PAX9, C6orf52, KCTD19, AOX2P, FYB2, LRRC71, MUTYH, KDM4D, IL1RAP, DDX18, SLC9A5, BICC1, STK38L, GGH, DLGAP1, KCNQ1, ADAMTS6, ZNF132, MTUS1,
SLC44A3, NBEA, ANGPT2, YIPF5, CABYR, CCT5, CREB5, FRY, C2CD5, CHI3L2, PPP2R2C, NTM, CHODL, PPM1H, KAZN, ZNF471, LRRC36, NEGR1, PKHD1, GALNT18, GATAD2B, CSMD2, RIN3, ARID1B, CRIM1,
NLGN1, ABCC8, THBS2, KDSR, EEPD1, TBX10, LOC100507002, WDR12, ATF2, NKIRAS1, KCNK17, SLC9A9, MYO18B, PTK7, HTR1F, ZNF146, FIG4, CLEC3B, NSD1, PLCH1, PLA2G2F, CCSER1, UNC5C, NFIB, SPINT2,
TNRC18, SCAI, USP48, ISM1, NTN4, HSPG2, ARSB, PRMT8, SMPD3, CAMTA2, POLR1E, FRK, CMYA5, IRAK2, GPR88, DAZAP1, TOM1, OTOF, NLRP2, NRXN1, USO1, ALCAM, SNTB2, PEX19, CHID1,
ABLIM3, VIT, COPA, KYNU, MACF1, TANGO6, RACK1, CXXC5, CD200, MBOAT1, AK5, C12orf60, CTNNA2, ZNF599, GRID1, RETREG1, HLA-DQB1, LEUTX, RBFOX1, C19orf12, WDPCP, MAP1B, WNT2, ATXN1, SYN3,
ZNF385D, IGF2R, ACP6, IL34, LINC00486, LOC157273, CHIT1, ALDH3B1, ABCA11P, OPCML, EPB41, ENTREP2, GNAS, AVEN, DNER, ENPEP, LRMDA, PTGR1, MECOM, SIAH3, LRRC41, IKZF3, ASZ1, RPTOR, WDR7,
TBC1D31, DNHD1, FAM184A, BTBD9, KSR2, DNAAF10, PLEKHA7, SGMS1, VARS2, AKT2, RAB3C, AGPAT1, NME4, FANCA, CD5L, RAD51B, C8B, SMARCA5, TFEB, TTC7B, NRCAM, VSTM2L, ADCY4, KCNK5, C8A,
EFCAB11, PTPRG, SYNE3, C6orf58, MYO3B, MCOLN2, PTGFRN, CCDC25, DIP2C, TREML2, FAM221A, PTPRN2, TASOR, ZRANB1, TPP2, GFRA2, ACSL3, GRM3, CHUK, IQSEC1, TUSC3, ZNF423, SERINC5, TCP11L2, SOX5,
SPATC1, NOVA2, ADARB1, CREB3L3, SUN1, LAMB1, NDST4, ABCG5, GAS6, LINC00578, RGS7, GFRA1, ADCY9, PLXNA2, SPOPL, DIAPH3, ZNF668, NPC1L1, MACROH2A1, GABARAPL1, GNAL, HMOX2, AOX1, ADCY2, CD22,
FBN3, MAP3K3, PRKG1, RAB10, ZDHHC19, LOC150935, DNTTIP1, PCYOX1, TBC1D15, SCOC, SH2D4A, NME8, NUDT6, SLC26A9, DGKB, CELSR1, FXYD1, PROS1, LOC646813, FLNB, DLG3, CATSPERD, ACTN4, POLR1D, ANKRD60,
TLCD4-RWDD3, CNTN4, GRHL1, PSMD1, LOC100129345, WRNIP1, FASTKD3, TMCC1, CACNA2D3, PRUNE2, FCRL1, MEGF11, STMN2, KDM4C, NR1D2, MICOS10, RNF181, SLC22A1, SLC25A37, APBB2, PLEKHG1, NGFR, NR2C2, TIMCC, KCNAB1,
IMMP2L, CFAP54, CYP2C9, OR51B5, EPHA8, SCARB1, CALD1, PPFIBP2, CUX2, SPNS2, ITPR1, NEBL, MYO1D, LOC400682, STOX1, ACACA, ABCA4, CPAMD8, PCDHGC4, WTIP, AARS2, MOXD1, GPC6, LVRN, LOC339622,
RUNX2, ZDHHC21, SEPTIN9, GPLD1, XRCC4, STON2, AGBL1, XPO7, VKORC1L1, PLGRKT, PADI2, SAXO6, PDYN, TRIM42, SLFN12, TAOK3, NBN, GPR180, POLE, DRD2, CNTNAP4, NOS1AP, RCC2, DAAM2, ABL1,
GOLGA5, ASXL3, PRAMEF12, GPM6A, LOC285768, ZFC3H1, DNAH5, CHN2, NCOA1, PDE1A, MECR, ITGA9, RASGRF1, TLCD4, GABRG3, METTL22, MTERF4, RAPSN, PPFIA2, ETFRF1, MAP6, SLC39A11, HAVCR1, NEB, SH3PXD2A,
SCN10A, JAKMIP1, TMEM181, EIF2AK2, MPPED2, CLMP, FGD5, SYT17, DUSP22, PAX8, RTF2, SFMBT2, EYA4, YAF2, RMP64, ZNF215, KIAA1217, CMKLR2, SUSD4, SDC2, KCNJ2, PRICKLE1, NDUFS8, ANP32CP, CYP7B1,
MAPRE2, GP6, RAD50, EGF, PLXDC2, CRYBG1, FAT2, MAP3K7CL, VWDE, HTR2A, DNAJC3, SCGN, MTSS1, SOBP, SORCS1, ENDOD1, ADD1, CDX1, MYO10, TANGO2, DHRS3, TBCD, LRCH1, DNAH6, NOS2,
FAM13C, GRID2, ASIC2, TXNRD2, SMYD2, UBE2D3, HPF1, USP3, BTBD1, PHYH, UVSSA, XYLT1, CTIF, NXPH2, CAMTA1, PBX1, SH3BP5, CADM4, CEP350, ZBP1, VCL, WWC1, SRSF4, MYH13, MOCOS,
LOC643770, STK32B, ATF5, CMAS, LOC63930, ADAMTS2, ITGA8, ZNF714, SYNPR, LINC00550, TIMP3, CSRP1, SLC35D4, CNGB3, ACSS3, ADAMTS12, AGPS, SULT2B1, TMEM266, FYN, SAMD12, PEA15, CNIH3, TNFSF11, TUT7,
LINGO2, SPINK8, ZNF3, KRT35, PCNX2, CEMIP2, LIMCH1, ANKAR, CLEC4F, RNF39, LINC00174, WDFY2, PLXNA4, C19orf48P, LOC100128714, CLCA1, RFC2, CACHD1, DPP8, ZNF536, ABCB11, NFKBIZ, KIAA1958, UQCRB, GALNT14,
PTPRM, RAP1GAP, CMBL, SPIRE1, ALPK1, FLJ39080, SCAMP1, PDE6D, MAL2, MB, CFAP61, SDK1, MRPL36, SH2D4B, EXT1, INPP5K, SLCO3A1, RNF212, LINC00466, TBC1D7, TRIM34, PTPRO, BIRC5, RCBTB1, TTC39B,
MEIOB, GBE1, DOCK2, SPOCK3, CCR5, CDH8, LOC153910, DCAF8, DECR1, PTPRR, TDO2, SLC35F3, GNL2, MYLK-AS1, SUMF1, MZT2B, MAGI2, PTGIS, GPR6, AHCYL2, FOCAD, CD2BP2, PNPLA3, SHANK3, PSMA2,
FXYD3, GRM7, ARHGEF10, CNST, RMDN3, NECTIN1, C1orf162, FEN1, MYO19, PARD3, RSPRY1, USP49, PIP5K1B, SAMD4A, SCFD2, CNTF, TMEM201, BPI, PDGFC, DSCR8, L3HYPDH, RIMS1, TCP11, TEAD1, CLSTN2,
CD59, INKA2, STARD13, GRIP1, GUCY2C, TNIP3, AIG1, RNF144A, OSBPL5, GRAMD2B, LIMK2, IL17RD, CAPN2, DIRC3, RGS6, DISC1, ATP8A2, BBS9, TRIM54, PRSS54, ZNF304, DNM1, RESF1, KCNMA1, ZC3H18,
FOXP1, VTA1, FBXO45, SLC1A3, LCLAT1, RETREG2, NT5C2, CFAP47, GCOM1, FHIP2B, TLL1, SNED1, EDRF1, TDRD1, TLE3, SLC12A8, MUC4, NEK9, EIF4G3, LOC100630923, ANKFN1, PIP4K2A, NDUFA11, ZNF697, ADGB,
EYA1, CD3E, NWD2, TMEM131L, DNAH8, IVD, RP1L1, FAM81A, AKAP3, SHROOM2, NCALD, MCTP2, SP4, SNPH, CRBN, FLJ40288, SLC39A7, MAK, VAMP8, SH3TC1, CDH12, NR3C2, FRYL, NCK2, KRT33B,
STK40, LYRM7, DAB1, WWOX, ABCA13, MACO1, AKAP12, PTPRU, C11orf40, INCENP, FMN2, CDH23, ZG16B, ELAPOR1, RFX8, LRRC28, RGL1, OR11L1, MAP3K15, GNG4, IRS1, KALRN, WASL, SGSH, ASRGL1,
AXIN1, CSGALNACT1, DGKE, EPHX1, MKKS, TARBP1, NINL, SRGAP3, IGFL2, ANGPT1, MGC27382, ZRANB2-DT, LRRN2, DGKD, GPC5, KRTAP16-1, CAV3, CDH7, CNOT1, CSF3R, PUS7L, RHOBTB1, MAEA, SGSM1, ANXA6,
SUGCT, NDC80, NMT1, STX7, ME2, RABGAP1L, HK2, ZNF592, WDR1, FLYWCH1, TMEM232, ADCY10, IL16, TM7SF3, PLAGL1, FRMD4A, WWTR1, KLF12, MPHOSPH10, SGK1, ADGRG7, PLCD3, PLEKHG4B, HACD4, DEAF1,
CELF2, EGFR, CLMN, SCG3, XPNPEP1, DOCK10, SRC, ARHGEF3, DNAH12, ABCC13, ATXN10, RRBP1, PAPPA, LIPA, RBM27, SH3GL3, PAXIP1, ARHGAP26, PLPPR1, PEX5L, UBE3B, DDAH1, DENND1A, MGME1, PDLIM4,
SLC38A12, TCF7, KCNJ6, EXOSC3, PARD6B, RIMS2, ERC2, S100A7A, GALNTL6, SESTD1, ZSCAN31, LRRC47, KIAA0825, FCHSD2, PRSS16, MCMBP, UBE2F-SCLY, LSM14A, WDR17, ARHGAP22, ACOX3, MAS1, MYT1L, PREX2, GUSB,
TBC1D14, ARID5B, ALG6, CFAP20DC, DNAAF5, CCDC174, TRAF3IP2, RGS20, TMEM220, SYCP1, SMU1, HPSE, GSR, CACNG2, IL10, TIAM1, BCAS4, HECW2, MDFIC, FLVCR1, PQBP1, NCAM2, SP140, RPN2, ELP3,
MIB1, ABCC10, HIGD1C, MTMR12, VAPA, PLEKHM3, ADD3, SCLY, KCNJ3, ACSBG2, DNAH17, F9, CPLX4, GGNBP2, TEX56P, VAV2, RDM1, DYM, TEX11, RAMP1, ARHGEF37, IMMT, CDC42BPA, PPP1R9A, PALM2AKAP2,
IFT57, IYD, CDC16, WNT16, IQGAP1, NOM1, FHOD3, WNT3, NCOA4, LRRK2, DHRS4L1, GATB, DYRK1A, PYY, BAG1, APPBP2, HEPACAM, ABHD17C, THEMIS, ATP8B4, MYCBP2, TESPA1, PDGFRL, NUP188, ERAP1,
LINC00254, VAT1L, ZIM3, CTTNBP2, CSF2RB, INSR, PRPSAP2, ALDH2, SPTBN1, C4orf54, ITGB1BP1, RFX2, PDE11A, SLFNL1, ROBO1, GRIN2B, SPATA42, LINC00343, NCSTN, HECTD4, TTC17, HMBOX1, ZNF616, GFM2, PFN4,
UBE2F, ZNF516, DOCK9, ADGRD2, CA10, WDR59, WNT5B, TLE1, PRIMPOL, PPP1CB, MYO1H, FYB1, COLEC10, TNR, ZFHX3, SNCAIP, GOLGA3, DRC4, ZNF57, ITGB3BP, SEMA3F, DLEU2, NMNAT3, PML, EDIL3,
KRT75, TOR3A, SULF1, LRRC43, TELO2, WDR20, COL22A1, LHFPL3, NBAS, REPS1, PPP2R3A, CACNA1I, FKBP15, SUFU, IL2RA, TRIM44, NKAIN2, CACNB2, CLDN4, NECAB2, POU2F1, CRABP1, PDE9A, PPP3CA, MX2,
IMPA2, TRPV3, PALD1, PSD2, DNM2, NDRG4, PCA3, ADCY8, PABPC1, BORCS5, CPNE5, NTSR1, PRKAR2B, SFTA2, GATA4, TENT4A, UNC5CL, UTP18, CORO2B, HSP90B1, PASK, C1orf52, ARHGAP10, SHISA6, PHF21B,
GPR139, MASP1, OMA1, ZNF429, GAS7, SPAST, PANK1, DSCAM, ADGRA3, SVOPL, STAT5A, CARMIL1, ALDH1L1, ERC1, PAM16, CCBE1, ERICH1, ABLIM2, LOC283038, LRGUK, ZNF223, ROR2, ZNF180, PROM1, RNF10,
LPCAT1, STIMATE-MUSTN1, RNF130, PCAT1, CDC34, GYS2, HIVEP3, THSD7A, SIAE, GRM4, LINC01121, CRYAB, MTAP, NUP50, OR52A1, DPYSL5, LOC399715, YBX1, ANTXR2, TM9SF1, DBX2, LOC100422737, CCDC3, ZNF664-RFLNA, SLC17A3,
PRPF31, GRIN2A, CFAP77, IGDCC4, FURIN, TTLL11, SMS, MGAM, CNPY1, CHST9, MS4A3, DMXL2, DZIP1, CES5A, OPRD1, CDCA7, CADPS, ACSL5, MIR100HG, TBATA, MACROD1, RDH10, ZNF204P, DDX54, ARHGAP40,
CUX1, ACER3, CRYBG2, ZNF75A, ALS2, ACOXL, EIF4E3, ZNF165, TRPV1, CUL5, TMCO4, NARS2, KREMEN1, ATP6V1C2, IRS2, IGFBPL1, MLX, GPN1, ZDHHC6, RBMS3, ZNF221, INPP1, HS3ST4, FSTL5, GRM8,
WIPI2, HLA-DMB, NIBAN2, TOX4, TXLNB, CCDC121, UBE2E1, GIGYF2, CAMK1D, CERKL, COL5A1, DMD, FREM1, PSMG2, LYPD5, LOC339975, SERTAD2, KYAT3, BMPER, ATM, ADAM17, LOC643962, COG5, ESRRG, SLC19A1,
TFCP2, GCK, GALNT15, TMC2, MYO15B, SNX27, HLTF, ABCC1, SCN7A, ZNF578, POM121L2, DCC, CLRN1-AS1, UBE2U, CSRNP2, CFAP91, TTC7A, SEMA5A, SLC25A42, ANK3, BMP6, LOC100130987, METTL27, BRINP2, GCNT2,
AGR2, LOC100506498, OPALIN, TNN, POLDIP3, ATP2B4, MOV10L1, PLD1, ST8SIA6, WAC, SYNJ2, ATG3, EIPR1, MPP7, BBS12, PRAG1, AP2A1, ZNF767P, MAT2B, SLC30A10, PARP8, LRRC69, ABCF2, EPHB1, HK3,
PALLD, CDYL2, PUM3, LCAT, BCAS3, TIAM2, RIPK1, ALS2CL, RALGAPA2, TRANK1, PLA2R1, OR5M3, ITGB6, ASL, LRRC3B, GPD1L, CAB39L, SLAIN1, SRPK2, CDH9, SULF2, IL7R, AK3, FBXL17, ADAMTS20,
CFAP36, QSER1, OSBPL10, AMPH, GDA, ABLIM1, IQGAP2, KHDRBS2, HCG9, CBLB, CEP63, SLC17A7, ODF1, FARP1, TDG, CCDC158, TANC1, NXPE1, FGF1, SSBP3, ESR1, KLF3, FOLH1, OR5D13, PYHIN1,
ACE, CFAP263, USP53, SYT1, SLC24A4, IL33R, ZBTB40, PPA2, SNAP91, PSKH1, CFAP251, HRG, F10, CASR, F12, ICAM5, HYDIN, MYH7B, STX4, F2, TCF7L2, FADS3, PFN3, ST3GAL4, GGT1,
EDN1, DNAJC21, SCN5A, MCF2L, F11, MYH6, CFH, CRP, HLA-DPB1, TOP1, CCND3, S1PR2, NOX4, HPS5, ZFPM2, PROCR, DNAH11, CSK, UBE2L3, CBS, SLC39A8, FGF14, TMPRSS6, RCL1, NAT8,
DOCK6, MRPL4, ZFAT, ZC3H3, GPAM, ABCG2, BRAP, TRDMT1, HLA-B, MTARC1, CCDC141, PRKCE, TRPS1, LUC7L, NRXN2, MARCHF8, KCNN3, IL18RAP, CAV1, SLC9A4, PPM1E, HLA-DPA1, TMCC2, ARHGAP24, USP24,
CNNM2, STX1B, TBX5, DLG2, IL18R1, PRSS8, KAT8, ZNF646, G6PC2, PRKCA, NRG1, BCKDK, ZC3HC1, MYL2, BRIX1, PIGQ, ITGA4, PTPN11, STARD3, CTNNA3, RGS14, SLC35F1, RUNX1, NAALADL2, TTC23L,
NYNRIN, DLC1, AKAP13, SPATA31H1, CSNK1G3, ULK4, DOK7, RAD1, SLC22A12, FRMD6, PCSK5, SETD1A, NME7, DNAJC6, FPR3, TSHZ2, DNAJC13, ASPM, UGT1A10, F13B, ICAM3, MEF2C, ZNF101, CLCN6, CFHR5,
ARVCF, VWF, PSMA4, ITPK1, HERPUD1, PLA2G3, TRIM65, PINX1, PCIF1, COL4A2, APOH, PDE4A, PSORS1C1, WDFY4, NVL, MMAB, KIAA1755, TCF21, LOC100507389, BCL7B, ERG, TAOK1, CERS4, BLZF1, PACRG,
PAPPA2, GLT1D1, GP1BA, MSRA, ZBTB41, FAM13A, VLDLR, PEAR1, C8orf34, CABCOCO1, RNF150, PRDM16, CPLX2, FOXN3, KCNQ3, ZNF512, LYRM4, TFR2, SPTY2D1, EFEMP1, HCN4, CD46, NAA25, PLCE1, EHD3,
PCMTD1, EFCAB13, CAPN3, MARCHF10, SLC30A8, MGLL, LOC100507053, PSMD13, LDB2, ABCA8, CMTM6, ANKDD1B, RAF1, NFIA, GOSR2, SERPINE1, PPARA, ARHGEF28, SHB, LRPAP1, AKR1C4, ANKRD6, HDAC9, YEATS4, SYT10,
HLA-DPB2, IGF2BP2, ADGRB3, LDLRAD4, ANKRD31, THRB, BTN2A1, ERGIC1, CACNA2D1, PLA2G7, NPRL3, EYS, ADAMTSL1, ZBTB16, ADGRD1, DAGLB, CNTN1, SNX13, RBM5, ACSS1, TYW1B, SLCO1B1, MUC22, SLC9A2, UBE2Z,
MICA, MUCL3, IRAG2, PSMB4, PGS1, BRCA2, LDHA, ATP2B1, CP, CXCL12, PITRM1, JPH3, MICB, CEP85L, MDGA2, CCDC63, ZNF532, HHAT, TRIM47, SLC34A1, CUL9, SNX17, RSAD2, OSGIN1, ALK,
TPM4, VOPP1, LZTR1, PLA2G6, SCUBE1, CHRM3, G6PD, DNAI3, FUS, PYDC1, ITGAL, OTUD7A, CCT2, STAB1, NCOR2, CYP17A1, TREM2, EXOC3L4, IGSF21, HHIPL1, NUP93, IRF8, MTHFD1L, MRAS, HDAC4,
CERS6, CDHR3, SLC28A3, SLC25A45, MTR, SRGAP1, IL1R1, ITPR3, ARHGAP25, TAF4, NOS3, NKX2-5, CHLSN, TTC27, ZHX2, MKLN1, OAS3, SYDE2, DPYD, RPA3, EPB41L4A, AK4, DAB2IP, ANGPTL4, BCL2,
RNF213, BMAL1, ATP10D, GPR39, COL25A1, ACAD10, TNXB, ADGRL2, COL23A1, BCL10, CFHR4, RBM20, LAMA1, IFI16, JAZF1, ANO3, FAM135B, FES, RPH3A, SLC25A27, CHL1, PLCB4, CCHCR1, GAB1, PKD2L1,
MIA3, WDR81, CFHR2, ADAMTS13, SLC12A9, GCSAML, PCSK2, CSTA, CDKN2A, ALG14, ST8SIA2, LARGE2, SAA1, LOC643542, NFATC1, PSMD3, RAVER1, PAMR1, NOTCH4, TCF25, POU2F3, THPO, TDRD6, STAT4, TMPRSS15,
SH3BP4, ITGAM, PHC1, FAM117B, PRDX1, FAM228A, NCAM1, CST2, MTMR2, LTBP2, TEKT5, TRIO, TP63, PTGDR, DNAJC5B, CABLES1, ANGPTL8, TMEM229B, IL36R, CHRM2, TRPM1, COL19A1, GRM1, LRP2, TNNT3,
TENM4, PLB1, CPNE4, TENM2, VTI1A, SMIM23, SETD2, SUSD1, LOC145837, SPMIP4, ZNF385B, ANXA9, CR1L, LTBP1, EBF1, CYP39A1, ATP2B2, OR4X1, GRIK4, ASAP3, EHBP1, ASB18, HLA-F-AS1, STXBP6, BNC2,
FBXL7, PHF20L1, WBP2, FBXO15, FGF21, C1orf220, SMAD3, RALYL, SBNO1, UHRF1, LRIG1, ZNF618, UBE2Q2P1, PDE4D, RNF207, GSK3B, MTMR3, PHLDB1, TPTE2, PDE8A, TSPAN9, PRKCH, L3MBTL4, SLC7A8, BAG6,
COL8A1, CMTM7, LDHC, DIDO1, GRK6, CORIN, RELA, DOCK1, KIF1B, SPTBN4, ADAM19, PYGB, LINC00240, NPPA, MET, PTPN2, GTPBP10, EVI5, METTL25B, CDC37, LIG3, IGSF5, PTPN13, TMEM71, TG,
FAR2, SBF1, OR9G1, PCNX3, ASAP2, LOC643339, MYH15, F2R, ATP1B1, COBL, EDNRA, PLCG2, MBP, ATL1, BAK1, COMMD10, INVS, ZNF257, VPS35L, KCNE1, CASZ1, TLE2, ITGA11, EDC4, PXK,
ATP1A2, HCG18, DOCK8, KIRREL1, FAH, SPEF2, IFT172, SPAG16, STAB2, CFAP45, APOC1P1, CDHR1, KIF16B, ARL5B, HOTTIP, GPRC6A, COL11A2, TNNT2, ATG7, ATP8B1, FLT1, GPSM3, MAST4, TRAPPC8, ELOVL5,
BAG3, HCG27, FUT7, MYOM1, KCNJ11, WNK2, MTHFD1, CACFD1, PARD3B, ATP1A4, ZDHHC14, TGFBR3, SCN3B, LHPP, MEIS1, CYP24A1, NFATC2, SAMD3, LUZP2, MCF2L2, CNTN6, THADA, VWC2L, TFF1, PRKAB1,
AFF3, PHLDB2, MSI2, KCNH5, BABAM2, CLCNKA, TRIM37, EHMT2, TUBGCP3, LDLRAD3, HEATR5B, ERP44, SLFN14, IRF5, ADAM23, ZNF652, SIPA1L1, ABCB5, LOC646626, AGER, LGI2, CCDC102B, HMCN1, CD2AP, TDRP,
FAM120A2P, NRG3, TMEM26, AKAP6, GFOD2, TPD52, AR, DAW1, CLEC16A, SOX6, TMEM120B, CRB1, PPARD, RELN, CAD, NCOA2, BCAT1, MCCC2, ZFYVE28, ILF3, FCRL5, STK10, ST8SIA1, TTC9, C6orf15,
CTDSPL, FAM163A, AGT, CCDC178, NGEF, TP73, CDH2, VSIG8, DBN1, HK1, NPAS2, ABCC9, ASH1L, TMEM106B, OSBPL6, HPCAL1, ARNT2, RAP1GAP2, AGMO, CCL28, GRIA1, SMOC2, POU6F2, GUCY2D, PDE1C,
MOB3B, DENND4A, LINC03122, CDKN2B, DPYSL2, ITGA1, FCRL2, TRIM58, CNTN3, C1GALT1, TEAD3, PDCD11, SYBU, SPTBN5, PAK5, PSD3, GRM5, SAMM50, TM4SF4, TFPI, UGGT2, CALCR, EDEM2, HSPB7, MLIP,
GRK5, KLK11, ASPA, TBXAS1, CAPZA1, CLNK, CDH11, PRELID3B, PDZD2, FBN1, PARVB, OR2L13, CFL1P1, NSMCE2, CDON, MYH14, DGKI, ACO1, ABCG1, NIN, LINC02915, CISD2, ICA1, AP3B2, HAVCR2,
SYT9, BACH2, STX8, C7, ATP13A5, CDKN1A, PFKP, MFHAS1, LOXHD1, FGF12, THSD7B, MIX23, LMAN2, LOXL2, MYO7A, PXDNL, GSDMA, VANGL1, PABPC1L, GNAO1, KCNN2, LINC00558, TRAFD1, COLGALT2, PPARGC1B,
MEAF6, ATF6, BCAP29, EPS15L1, SMG8, GALM, PTPRZ1, KLF6, MTUS2, TBC1D1, ABTB2, SPTA1, A2ML1, JARID2, ACYP2, LMX1A, AP2B1, SLCO5A1, RNF103-CHMP3, MYO5A, CD44, LAMA3, NLRP1, RNF8, SDCBP2,
CADPS2, WDR72, MAML3, SMYD3, MPO, PIEZO2, LRRTM4, LTA, MTHFS, CRPPA, HAO1, CASQ2, DEGS2, KIAA0319, CNKSR3, SLC10A7, ARHGEF11, PPARG, LOC339166, FBF1, GRTP1, ZNF236, BRINP3, ARL6IP6, MFN2

Gene list: cardiovascular system disease
A disease of anatomical entity which occurs in the blood, heart, blood vessels or the lymphatic system that passes nutrients (such as amino acids and electrolytes), gases, hormones, blood cells or lymph to and from cells in the body to help fight diseases and help stabilize body temperature and pH to maintain homeostasis. (Human Disease Ontology, DOID_1287)
Link: http://jjwanglab.org/gwasdb/gwasdb2/gwasdb2/go_trait/DOID:1287
